Organism: Homo sapiens
Source: Enrichr library Rummagene kinases
Set type: gene sets mined from supplementary tables of open-access papers
Resource: https://rummagene.com/

Genes (46):
TLR2, DTNA, INSR, GAB1, FKBP5, FAM117B, ELMO1, OGFRL1, GNAQ, NHSL1, WASHC2C, TMEM248, CHPT1, CD163, PRKCE, MS4A4A, CALCR, IGF1R, PALD1, ARRDC2, MS4A6E, ALOX15B, RCAN1, SMAP2, PDGFC,
FMN1, SRGAP1, ABLIM2, WASHC2A, CTLA4, MAN1A1, ASB8, NPPB, SYNE3, CSGALNACT1, SIRT1, ZDHHC14, MERTK, FGD2, ZBTB16, MS4A6A, MTSS1, NUDT16, MS4A4E, EVA1C, KLF7

Gene list: PMC9528698-NIHMS1835045-supplement-Supp Table 45 10.xlsx-TTN control-Gene TTN
Study: PMC9528698
